GO term: negative regulation of activin receptor signaling pathway
Species: Mus musculus
Database: Gene Ontology annotations
Description: Any process that stops, prevents, or reduces the frequency, rate or extent of the activity of any activin receptor signaling pathway.
Identifier: GO:0032926
Synonyms: down regulation of activin receptor signaling pathway; down-regulation of activin receptor signaling pathway; downregulation of activin receptor signaling pathway; negative regulation of activin receptor signalling pathway
Parent terms: is a regulation of activin receptor signaling pathway; is a negative regulation of transmembrane receptor protein serine/threonine kinase signaling pathway
Regulates: negatively regulates activin receptor signaling pathway
Child terms with annotated genes: negative regulation of nodal signaling pathway (4)
Aspect: biological process
Evidence codes: IBA biological aspect of ancestor; IDA direct assay; IEA electronic annotation; ISO sequence orthology; ISS sequence or structural similarity

Genes annotated directly (10):
- Mir210 (microRNA 210): acts upstream of or within, IDA PMID:19520079
- Fst (follistatin): involved in, IBA; IEA; ISO
- Synj2bp (synaptojanin 2 binding protein): involved in, IDA PMID:16648306
- Lemd3 (LEM domain containing 3): involved in, ISO
- Smurf1 (SMAD specific E3 ubiquitin protein ligase 1): involved in, ISO
- Cer1 (cerberus 1, DAN family BMP antagonist): involved in, IDA PMID:10748465; IEA; ISO
- Dand5 (DAN domain family member 5, BMP antagonist): involved in, IEA
- Fstl3 (follistatin-like 3): involved in, IBA; IEA; ISO
- Magi2 (membrane associated guanylate kinase, WW and PDZ domain containing 2): involved in, IDA PMID:10681527
- Ski (ski proto-oncogene): involved in, ISS; ISO; IEA

Genes annotated directly: involved in, IEA; ISO (6):
Igsf1, Smad7, Inha, Inhba, Smad6, Acvr1

Further genes annotated to more specific terms (2):
Lefty1, Dact2
